# Charcot-Marie-Tooth disease type 4J ORPHA:139515

Organism: Homo sapiens
Source: Enrichr library Orphanet Augmented 2021
Set type: genes associated with a disease
Resource: http://www.orphadata.org/

Genes (101):
WDR37, WDR7, SPG11, TDRD7, STX7, FIG4, ZNF25, MED23, SWT1, TTLL1, VPS8, YIPF1, RNF13, EXOC1, SPAST, SIRPD, UBA3, PPT1, SERINC1, OSBPL11, RAB28, AC013264, ZNF18, KLHL2, FBXO38,
RCBTB2, R3HCC1L, TRAPPC11, STX12, COP1, WDR48, GCA, ATG4C, CDC40, ABI1, C9orf72, ZSCAN26, DRAM2, FAM120B, VIPAS39, RAB8B, AASDH, WASHC4, TENT2, DOCK11, GIT2, NSF, AGTPBP1, STXBP3, BLTP3B,
ZNF143, RNF20, BBS9, WDSUB1, LMBRD1, SETX, PJA2, VPS39, RNF38, C2CD5, PTPRO, HPS3, ZNF763, SAMTOR, RASSF2, PPP1R21, TTC13, EXOC2, ELMO2, UBXN2B, MTM1, CYRIA, LTA4H, FBXL5, WASHC2A,
VPS41, SHOC2, TMEM170B, SH3BGRL, NLRC4, MANBA, AGO4, ATP6V1B2, EPS15, TRAPPC8, ZNF211, KLHL12, SARAF, WASHC2C, MTMR6, HEATR5B, CLEC4A, ARMC2, SLC35A1, ANAPC4, SNX2, RNF146, RHOT1, FKBP15, AKAP10,
ATP6V1A
